microRNA set: regulation of hormone metabolic process (GO:0032350)
Species: Homo sapiens
Database: miEAA, GO Annotations indirect mature

microRNAs (77):
hsa-miR-3919 hsa-miR-891b hsa-miR-539-5p hsa-miR-513a-3p hsa-miR-3666 hsa-miR-93-5p hsa-miR-17-5p hsa-miR-384 hsa-miR-623 hsa-miR-539-3p hsa-miR-4753-5p hsa-miR-200c-3p hsa-miR-505-3p hsa-miR-204-5p hsa-miR-1305 hsa-miR-3169 hsa-miR-5006-3p hsa-miR-20b-5p hsa-miR-1298-5p hsa-miR-3685 hsa-miR-892b hsa-miR-3117-3p hsa-miR-371b-5p hsa-miR-8485 hsa-miR-429
hsa-miR-7159-5p hsa-miR-32-3p hsa-miR-4717-5p hsa-miR-616-5p hsa-miR-485-3p hsa-miR-3938 hsa-miR-26b-5p hsa-miR-509-3-5p hsa-miR-8083 hsa-miR-5193 hsa-miR-4295 hsa-miR-148b-3p hsa-miR-301b-3p hsa-miR-454-3p hsa-miR-4698 hsa-miR-1-5p hsa-miR-301a-3p hsa-miR-421 hsa-miR-3606-3p hsa-miR-4793-3p hsa-miR-651-5p hsa-miR-4759 hsa-miR-526b-3p hsa-miR-373-5p hsa-miR-106b-5p
hsa-miR-26a-1-3p hsa-miR-6832-3p hsa-miR-155-3p hsa-miR-193a-3p hsa-miR-6807-3p hsa-miR-519c-3p hsa-miR-519b-3p hsa-miR-211-5p hsa-miR-8063 hsa-miR-4435 hsa-miR-3190-5p hsa-miR-106a-5p hsa-miR-513c-3p hsa-miR-193b-3p hsa-miR-3613-3p hsa-miR-200b-3p hsa-miR-217-5p hsa-miR-324-5p hsa-miR-130b-3p hsa-miR-130a-3p hsa-miR-4418 hsa-miR-20a-5p hsa-miR-509-5p hsa-miR-4755-5p hsa-miR-519a-3p
hsa-miR-6768-3p hsa-miR-519d-3p
